Organism: Homo sapiens
Source: Harmonizome dataset DISEASES Text-mining Gene-Disease Association Evidence Scores
Set type: disease
Association: gene-disease associations from automated text-mining of biomedical literature
Measurement: association by text-mining

Genes (272):
F5, ADAMTS13, SERPINC1, PROS1, F2, F3, VWF, THBD, MTHFR, PLG, F8, SERPINF2, TFPI, F7, SERPINE1, SERPIND1, COX5A, PLAT, PROC, F12, APOH, PROCR, CPB2, F10, CD46,
F9, FDPS, CABIN1, PIGA, PF4, ST8SIA2, TAF1, HP, CFH, HPR, SERPINA5, C4BPB, PTER, NONO, HRG, SELP, CRP, TNF, ABO, ASRGL1, FBL, THBS1, ALB, PPIC, ITGB3,
IL6, PPBP, FBLL1, AGO2, FN1, ELANE, KLKB1, TSR1, STX2, RARA, STX1A, C5, TREML1, MB, ITGA2B, NALF2, JAK2, CD55, C5AR1, SELE, GOT1, GOT2, SERPINA10, FGB, POU2F3,
IL1B, ACE, KNG1, CDSN, F13A1, MMP25, HABP2, ALPG, ALPP, ALPL, GP1BA, F13B, C4BPA, ANXA5, HMGB1, MRPL37, PLAU, F11, TSR2, CD33, PATE1, ANXA2, VEGFA, PTGIR, MAEA,
HLA-C, ACOT12, CD79A, DGKE, SUGCT, FRG1BP, CD4, C3, CMPK2, SERPINA1, SERPINB1, F2R, MPO, VCAM1, SLC25A10, S100A10, ICAM1, CXCL8, PIK3C2A, FTH1, FTL, EHD4, CD40LG, POFUT2, NCAM1,
FGG, SUMF1, NAAA, THPO, PHF12, ADAMTS1, EDEM2, SRY, SERP1, CFHR1, IL31RA, NCK1, ADAMTS10, IL2RA, RCSD1, OR10K2, MFGE8, CD34, OR6B1, NOS3, CD59, HUNK, NOL4L, COX6A1, CBS,
SERPINA4, RPL21, DLL1, EHD3, PCLAF, IGLV9-49, CD36, MCAM, PAFAH1B2, LDB2, SEBOX, CFI, SELPLG, CYP4V2, SHOX, ITGAM, FGA, RAB22A, GGA2, JTB, GP6, SCARB2, KAT8, H2BC10, H2BC8,
H2BC6, TIA1, SERPINB2, MRPL12, TNNT2, ITIH4, MMACHC, ADAMTS20, SCUBE2, ZNF85, IFNB1, ADAMTSL4, TIAL1, ACP3, AFP, DNAJC6, ADAMTSL2, FGL2, ACKR5, HSH2D, CFHR3, ADAMTS17, MAP6, RBMS2, SCARB1,
APLN, CMIP, FKBP9, FKBP7, CD7, FKBP3, CEMP1, KIF3B, MASP1, CFB, GLRA2, FKBP6, PROS2P, KCNK2, S1PR3, ZNF165, MON2, LEMD3, TMX1, ETV6, STAC, NLRP5, GZMB, CDKN2A, TENM4,
PLA2G1B, DSG4, STX1B, MTOR, KLK3, MPLKIP, PPP6R2, CLEC1B, PLCD1, IL10, TP63, REN, CXCL1, LDHC, ADAMTS4, TCN1, SRRM2, CCNF, DIAPH2, FKBP2, IGHV3-9, ZCCHC7, TMPRSS13, TBXAS1, NFKBIE,
CDC27, CHRM4, FCRL4, MARCKS, CFHR5, SLC43A2, CAMP, RNF25, LECT2, OPLAH, AK6, MCM8, HPN, RETREG1, CDK13, SERPING1, PRTN3, LBP, FBN1, FKBP10, DSG1, SNRPN

Gene list: thrombophilia
OMIM mapping confirmed by DO. [LS]. (Human Disease Ontology, DOID_2452)
